LYZL1 (Homo sapiens): relations recorded in curated interaction databases

LYZL1 interacts with ADAM21 (BioGRID) [PMID 33961781]; ADAM9 (IntAct/BioGRID) [PMID 28514442, 33961781]; ADAMTS7 (BioGRID) [PMID 33961781]; ADGRG1 (BioGRID) [PMID 33961781]; ARSK (IntAct/BioGRID) [PMID 28514442, 33961781]; ART5 (BioGRID) [PMID 33961781]; ATRN (BioGRID) [PMID 33961781]; BDNF (BioGRID) [PMID 33961781]; BMP1 (BioGRID) [PMID 33961781]; BMP8A (BioGRID) [PMID 33961781]; CACNA2D1 (IntAct/BioGRID) [PMID 28514442]; CACNA2D2 (BioGRID) [PMID 33961781]; CELSR1 (BioGRID) [PMID 33961781]; CEMIP2 (BioGRID) [PMID 33961781]; CERCAM (IntAct/BioGRID) [PMID 28514442, 33961781]; CHID1 (BioGRID) [PMID 33961781]; CHPF2 (BioGRID) [PMID 33961781]; CHRD (BioGRID) [PMID 33961781]; CHRNA5 (BioGRID) [PMID 33961781]; CHST12 (IntAct/BioGRID) [PMID 28514442, 33961781]; CLSTN1 (BioGRID) [PMID 33961781]; COL12A1 (BioGRID) [PMID 33961781]; COL6A1 (IntAct/BioGRID) [PMID 28514442, 33961781]; COL6A2 (IntAct/BioGRID) [PMID 28514442, 33961781]; CRELD2 (BioGRID) [PMID 33961781].
LYZL1 interacts with CTR9 (IntAct/BioGRID) [PMID 28514442]; DGCR2 (BioGRID) [PMID 33961781]; DNAJB9 (IntAct/BioGRID) [PMID 28514442]; DSC2 (BioGRID) [PMID 33961781]; ECE1 (BioGRID) [PMID 33961781]; EDEM1 (IntAct/BioGRID) [PMID 28514442, 33961781]; EDEM2 (IntAct/BioGRID) [PMID 28514442, 33961781]; EOGT (IntAct/BioGRID) [PMID 28514442, 33961781]; ERO1B (IntAct/BioGRID) [PMID 28514442]; EXT2 (BioGRID) [PMID 33961781]; EXTL3 (BioGRID) [PMID 33961781]; FGFR4 (BioGRID) [PMID 33961781]; FIGNL1 (IntAct/BioGRID) [PMID 28514442]; FRAS1 (IntAct/BioGRID) [PMID 28514442, 33961781]; FUT11 (BioGRID) [PMID 33961781]; GALNS (IntAct/BioGRID) [PMID 28514442, 33961781]; GALNT10 (BioGRID) [PMID 33961781]; GALNT12 (BioGRID) [PMID 33961781]; GALNT14 (BioGRID) [PMID 33961781]; GALNT18 (IntAct/BioGRID) [PMID 28514442, 33961781]; GANAB (BioGRID) [PMID 33961781]; GASK1A (IntAct/BioGRID) [PMID 28514442]; GKN1 (IntAct/BioGRID) [PMID 28514442, 33961781]; GUSB (BioGRID) [PMID 33961781]; HAUS7 (BioGRID) [PMID 33961781].
LYZL1 interacts with HDAC3 (IntAct/BioGRID) [PMID 28514442]; HECTD3 (IntAct/BioGRID) [PMID 28514442, 33961781]; HFE (BioGRID) [PMID 33961781]; HS6ST2 (BioGRID) [PMID 33961781]; IGF1R (BioGRID) [PMID 33961781]; IL17RA (IntAct/BioGRID) [PMID 28514442, 33961781]; INSR (BioGRID) [PMID 33961781]; JAG2 (BioGRID) [PMID 33961781]; LAMB3 (BioGRID) [PMID 33961781]; LAMC1 (BioGRID) [PMID 33961781]; LARGE2 (BioGRID) [PMID 33961781]; LDLR (BioGRID) [PMID 33961781]; LGMN (BioGRID) [PMID 33961781]; LRFN3 (BioGRID) [PMID 33961781]; LRIG1 (BioGRID) [PMID 33961781]; LRIG2 (BioGRID) [PMID 33961781]; LRP5 (BioGRID) [PMID 33961781]; LRP6 (BioGRID) [PMID 33961781]; MAN2A1 (BioGRID) [PMID 33961781]; MAN2A2 (BioGRID) [PMID 33961781]; MAN2B1 (BioGRID) [PMID 33961781]; MAN2B2 (BioGRID) [PMID 33961781]; MANBA (IntAct/BioGRID) [PMID 28514442]; METRN (BioGRID) [PMID 33961781]; METRNL (BioGRID) [PMID 33961781].
LYZL1 interacts with MFGE8 (BioGRID) [PMID 33961781]; MGAT5 (IntAct/BioGRID) [PMID 28514442, 33961781]; MMP15 (BioGRID) [PMID 33961781]; N4BP2L2 (IntAct/BioGRID) [PMID 28514442, 33961781]; NAAA (BioGRID) [PMID 33961781]; NAGA (BioGRID) [PMID 33961781]; NAGLU (IntAct/BioGRID) [PMID 28514442, 33961781]; NPTX1 (IntAct/BioGRID) [PMID 28514442]; NRP2 (IntAct/BioGRID) [PMID 28514442, 33961781]; OS9 (BioGRID) [PMID 33961781]; P3H4 (BioGRID) [PMID 33961781]; PCSK6 (BioGRID) [PMID 33961781]; PCSK9 (BioGRID) [PMID 33961781]; PLXNA1 (BioGRID) [PMID 33961781]; PLXNA3 (BioGRID) [PMID 33961781]; POGLUT1 (IntAct/BioGRID) [PMID 28514442, 33961781]; POGLUT2 (BioGRID) [PMID 33961781]; POMGNT2 (BioGRID) [PMID 33961781]; PPT2 (IntAct/BioGRID) [PMID 28514442]; PROS1 (BioGRID) [PMID 33961781]; ROR2 (BioGRID) [PMID 33961781]; RSPRY1 (IntAct/BioGRID) [PMID 28514442, 33961781]; SCARA3 (BioGRID) [PMID 33961781]; SELENON (BioGRID) [PMID 33961781]; SEMA4B (BioGRID) [PMID 33961781].
LYZL1 interacts with SLCO1A2 (BioGRID) [PMID 33961781]; SORL1 (BioGRID) [PMID 33961781]; ST14 (BioGRID) [PMID 33961781]; STS (IntAct/BioGRID) [PMID 28514442, 33961781]; TGFB1 (BioGRID) [PMID 33961781]; THBS1 (BioGRID) [PMID 33961781]; TMEM131 (IntAct/BioGRID) [PMID 28514442, 33961781]; TMEM132A (BioGRID) [PMID 33961781]; TMPPE (IntAct/BioGRID) [PMID 28514442]; TOR3A (BioGRID) [PMID 33961781]; TTC13 (BioGRID) [PMID 33961781]; TTC17 (IntAct/BioGRID) [PMID 28514442, 33961781]; TUBB8 (BioGRID) [PMID 33961781]; UBR5 (IntAct/BioGRID) [PMID 28514442, 33961781]; VWDE (BioGRID) [PMID 33961781]; WNT16 (BioGRID) [PMID 33961781]; XAGE3 (IntAct) [PMID 25416956]; ZNG1A (BioGRID) [PMID 33961781]; ZZEF1 (IntAct/BioGRID) [PMID 28514442, 33961781].